GO Molecular Function Annotations 2025
Organism: Homo sapiens
Source: Harmonizome
curated annotations of genes with molecular functions

## hydroxylysine kinase activity
Catalysis of the reaction: erythro-5-hydroxy-L-lysine + GTP = 5-phosphonooxy-L-lysine + GDP + 2 H(+). (Gene Ontology, GO_0047992)
Genes: HYKK

## (1->3)-beta-D-glucan binding
Interacting selectively and non-covalently with (1->3)-beta-D-glucans. (Gene Ontology, GO_0001872)
Genes: CLEC7A

## sour taste receptor activity
Combining with soluble sour compounds to initiate a change in cell activity. These receptors are responsible for the sense of sour taste. (Gene Ontology, GO_0033040)
Genes: PKD1L3, PKD2L1

## sulfonylurea receptor activity
Combining with sulfonylurea, and transmitting the signal from one side of the membrane to the other to initiate a change in cell activity. (Gene Ontology, GO_0008281)
Genes: ABCC9

## 2-acylglycerol O-acyltransferase activity
Catalysis of the reaction: acyl-CoA + 2-acylglycerol = CoA + diacylglycerol. (Gene Ontology, GO_0003846)
Genes: AWAT2, LPGAT1, MOGAT1, MOGAT2, MOGAT3

## cyanamide hydratase activity
Genes: CA1

## alpha-1,3-mannosylglycoprotein 4-beta-N-acetylglucosaminyltransferase activity
Catalysis of the reaction: UDP-N-acetyl-D-glucosamine + (N-acetyl-beta-D-glucosaminyl-1,2)-alpha-D-mannosyl-1,3-(beta-N-acetyl-D-glucosaminyl-1,2-alpha-D-mannosyl-1,6)-beta-D-mannosyl-R = UDP + N-acetyl-beta-D-glucosaminyl-1,4-(N-acetyl-D-glucosaminyl-1,2)-alpha-D-mannosyl-1,3-(beta-N-acetyl-D-glucosaminyl-1,2-alpha-D-mannosyl-1,6)-beta-D-mannosyl-R. (Gene Ontology, GO_0008454)
Genes: MGAT4A, MGAT4B, MGAT4C

## cysteamine dioxygenase activity
Catalysis of the reaction: cysteamine + O(2) = H(+) + hypotaurine. (Gene Ontology, GO_0047800)
Genes: ADO

## 5-methyltetrahydrofolate-dependent methyltransferase activity
Catalysis of the transfer of a methyl group to an acceptor molecule; dependent on the presence of 5-methyltetrahydrofolate. (Gene Ontology, GO_0042084)
Genes: MTR

## glucuronolactone reductase activity
Genes: AKR1A1

## diuretic hormone activity
The action characteristic of a diuretic hormone, any peptide hormone that, upon receptor binding, regulates water balance and fluid secretion. (Gene Ontology, GO_0008613)
Genes: NPPB

## ornithine decarboxylase inhibitor activity
The stopping, prevention or reduction of the activity of the enzyme ornithine decarboxylase. (Gene Ontology, GO_0008073)
Genes: OAZ1, OAZ2, OAZ3

## [acyl-carrier-protein] S-malonyltransferase activity
Catalysis of the reaction: malonyl-CoA + [acyl-carrier protein] = CoA + malonyl-[acyl-carrier protein]. (Gene Ontology, GO_0004314)
Genes: MCAT

## lactose synthase activity
Catalysis of the reaction: UDP-galactose + D-glucose = UDP + lactose. (Gene Ontology, GO_0004461)
Genes: B4GALT1

## UDP-N-acetylglucosamine 2-epimerase activity
Catalysis of the reaction: UDP-N-acetyl-D-glucosamine = UDP-N-acetyl-D-mannosamine. (Gene Ontology, GO_0008761)
Genes: GNE

## acetylcholinesterase activity
Catalysis of the reaction: acetylcholine + H2O = choline + acetate. (Gene Ontology, GO_0003990)
Genes: ACHE, BCHE

## cytochrome-b5 reductase activity, acting on NAD(P)H
Genes: CYB5R1, CYB5R2, CYB5R3, CYB5R4, CYB5R5, NQO1

## aspartate carbamoyltransferase activity
Catalysis of the reaction: L-aspartate + carbamoyl phosphate = N-carbamoyl-L-aspartate + H(+) + phosphate. (Gene Ontology, GO_0004070)
Genes: ACOD1

## aminoacyl-tRNA editing activity
The hydrolysis of an incorrectly aminoacylated tRNA. (Gene Ontology, GO_0002161)
Genes: AARS1, AARS2, AARSD1, DTD2, LARS1, TARS2

## peptidoglycan immune receptor activity
Genes: NDUFA2, PGLYRP1, PGLYRP2, PGLYRP3, PGLYRP4

## ISG15-specific peptidase activity
Genes: USP18, USP43

## neurotrophin TRK receptor binding
Interacting selectively and non-covalently with a neurotrophin TRK receptor. (Gene Ontology, GO_0005167)
Genes: EFNA5, FRS2, GRB2, PIK3R1, PLCG1, SHC1

## glutathione disulfide oxidoreductase activity
Catalysis of the reaction: 2 glutathione + electron acceptor = glutathione disulfide + electron donor. (Gene Ontology, GO_0015038)
Genes: GLRX, GLRX2

## peptidyl-proline 3-dioxygenase activity
Catalysis of the reaction: peptidyl L-proline + 2-oxoglutarate + O2 = peptidyl trans-3-hydroxy-L-proline + succinate + CO2. (Gene Ontology, GO_0031544)
Genes: OGFOD1, P3H1, P3H2, P3H3

## chloramphenicol O-acetyltransferase activity
Genes: IFNB1

## thyroxine 5-deiodinase activity
Genes: DIO2, DIO3

## prostacyclin receptor activity
Genes: PTGIR

## oncostatin-M receptor binding
Interacting selectively and non-covalently with the oncostatin-M receptor. (Gene Ontology, GO_0005147)
Genes: CCM2

## chondroitin 2-sulfotransferase activity
Genes: UST

## intracellularly ATP-gated chloride channel activity
Genes: CFTR

